microRNA set: IRAK2 mediated activation of TAK1 complex
Species: Homo sapiens
Database: miEAA, miRPathDB Reactome mature

microRNAs (16):
hsa-miR-301b-3p, hsa-miR-892b, hsa-miR-301a-3p, hsa-miR-615-3p, hsa-miR-130b-3p, hsa-miR-488-3p, hsa-miR-23b-3p, hsa-miR-130a-3p, hsa-miR-651-3p, hsa-miR-3666, hsa-miR-653-5p, hsa-miR-6716-5p, hsa-miR-146a-5p, hsa-miR-6730-5p, hsa-miR-454-3p, hsa-miR-4295
